# transposable element silencing by piRNA-mediated heterochromatin formation

Organism: Homo sapiens
Source: Gene Ontology annotations
Aspect: biological process
Evidence codes: IEA electronic annotation; ISS sequence or structural similarity

A transposable element silencing mechanism in which a Piwi-associated RNA (piRNA) triggers heterochromatin assembly. Heterochromatin is a chromatin conformation that is refractory to transcription.

Genes annotated directly (4):
- DDX4 (DEAD-box helicase 4): acts upstream of positive effect, ISS
- PIWIL1 (piwi like RNA-mediated gene silencing 1): involved in, ISS; IEA
- SPOCD1 (SPOC domain containing 1): involved in, ISS
- TDRD9 (tudor domain containing 9): involved in, ISS; IEA

Identifier: GO:0141006
Parent terms: is a piRNA-mediated heterochromatin formation; is a transposable element silencing by heterochromatin formation
